X-linked nephrogenic diabetes insipidus
Homo sapiens, Rat Genome Database disease ontology annotations

A nephrogenic diabetes insipidus that is characterized by the inability of the renal collecting ducts to absorb water in response to antidiuretic hormone and that has material basis in a mutation in the gene encoding the vasopressin V2 receptor (AVPR2) on chromosome Xq28.

Identifier: DOID:0081060
Synonyms: NDI1; Nephrogenic Diabetes Insipidus 1; nephrogenic diabetes insipidus type 1; nephrogenic diabetes insipidus, type I; X-linked nephrogenic diabetes insipidus 1; XNDI
Parent terms: is a X-linked recessive disease; is a nephrogenic diabetes insipidus
Evidence codes: IAGP association of genotype and phenotype; ISS sequence or structural similarity

Genes annotated directly (1):
- AVPR2 (arginine vasopressin receptor 2): IAGP from ClinVar; IAGP from OMIM; IAGP from ClinVar PMID:10477148; 12 more
